GO term: cell migration involved in mesendoderm migration
Species: Mus musculus
Database: Gene Ontology annotations
Description: The orderly movement of epithelial cells from one site to another that contributes to the migration of mesendodermal tissue.
Identifier: GO:0090134
Parent terms: is a cell migration involved in gastrulation; part of mesendoderm migration
Aspect: biological process
Evidence codes: IMP mutant phenotype; ISS sequence or structural similarity

Genes annotated directly (2):
- Apela (apelin receptor early endogenous ligand): involved in, ISS
- Fgf8 (fibroblast growth factor 8): acts upstream of or within, IMP (occurs in definitive endoderm; results in movement of mesodermal cell) PMID:10421635; IMP (occurs in definitive endoderm; results in movement of endodermal cell) PMID:10421635; IMP (occurs in embryo mesoderm; results in movement of mesodermal cell) PMID:10421635; IMP (occurs in embryo mesoderm; results in movement of endodermal cell) PMID:10421635
